Organism: Canis lupus familiaris
Source: miRDB v6.0
Method: targets predicted by MirTarget, scored from 50 to 100; a score above 80 is most likely real

Predicted targets, score 80 to 90 (108):
- ABCC9 (ATP binding cassette subfamily C member 9)
- ADAMTS20 (ADAM metallopeptidase with thrombospondin type 1 motif 20)
- ADCYAP1 (adenylate cyclase activating polypeptide 1)
- AHR (aryl hydrocarbon receptor)
- ANKRD2 (ankyrin repeat domain 2)
- AP3B1 (adaptor related protein complex 3 subunit beta 1)
- ARID1A (AT-rich interaction domain 1A)
- ATG4C (autophagy related 4C cysteine peptidase)
- ATP5MG (ATP synthase membrane subunit g)
- ATR (ATR serine/threonine kinase)
- BICD2 (BICD cargo adaptor 2)
- C1GALT1 (core 1 synthase, glycoprotein-N-acetylgalactosamine 3-beta-galactosyltransferase 1)
- C6H1orf52 (chromosome 6 C1orf52 homolog)
- CCDC62 (coiled-coil domain containing 62)
- CDC42EP4 (CDC42 effector protein 4)
- CEP170 (centrosomal protein 170)
- CEP85L (centrosomal protein 85 like)
- COLEC12 (collectin subfamily member 12)
- COMMD6 (COMM domain containing 6)
- CXADR (CXADR Ig-like cell adhesion molecule)
- DCDC2 (doublecortin domain containing 2)
- DEFB123 (defensin, beta 123)
- DLK1 (delta like non-canonical Notch ligand 1)
- EEA1 (early endosome antigen 1)
- ENY2 (ENY2 transcription and export complex 2 subunit)
- ETV1 (ETS variant transcription factor 1)
- FAM168A (family with sequence similarity 168 member A)
- FAR2 (fatty acyl-CoA reductase 2)
- FGG (fibrinogen gamma chain)
- GABRA5 (gamma-aminobutyric acid type A receptor subunit alpha5)
- GABRA6 (gamma-aminobutyric acid type A receptor subunit alpha6)
- GASK1B (golgi associated kinase 1B)
- GCM2 (glial cells missing transcription factor 2)
- GEMIN2 (gem nuclear organelle associated protein 2)
- GGTA1 (glycoprotein alpha-galactosyltransferase 1)
- GPBP1 (GC-rich promoter binding protein 1)
- GRIK2 (glutamate ionotropic receptor kainate type subunit 2)
- H1-0 (H1.0 linker histone)
- HPS5 (HPS5 biogenesis of lysosomal organelles complex 2 subunit 2)
- JARID2 (jumonji and AT-rich interaction domain containing 2)
- JTB (jumping translocation breakpoint)
- KCNB1 (potassium voltage-gated channel subfamily B member 1)
- KDM6A (lysine demethylase 6A)
- KPNA4 (karyopherin subunit alpha 4)
- LOC100686711 (CMRF35-like molecule 7)
- LOC100855548 (putative methyltransferase-like protein 21E)
- LOC485909 (thyrotropin-releasing hormone receptor-like)
- LYSET (lysosomal enzyme trafficking factor)
- MAN1A1 (mannosidase alpha class 1A member 1)
- MAPT (microtubule associated protein tau)
- MARCHF3 (membrane associated ring-CH-type finger 3)
- MAT2B (methionine adenosyltransferase 2B)
- MRE11 (MRE11 homolog, double strand break repair nuclease)
- MRPL42 (mitochondrial ribosomal protein L42)
- MTCL2 (microtubule crosslinking factor 2)
- MYL12B (myosin light chain 12B)
- NAP1L2 (nucleosome assembly protein 1 like 2)
- NCOR1 (nuclear receptor corepressor 1)
- NFKB1 (nuclear factor kappa B subunit 1)
- NFXL1 (nuclear transcription factor, X-box binding like 1)
- PALM2AKAP2 (PALM2 and AKAP2 fusion)
- PHF23 (PHD finger protein 23)
- PIP4K2A (phosphatidylinositol-5-phosphate 4-kinase type 2 alpha)
- PPP1R10 (protein phosphatase 1 regulatory subunit 10)
- PPP1R1C (protein phosphatase 1 regulatory inhibitor subunit 1C)
- PTER (phosphotriesterase related)
- PTPN4 (protein tyrosine phosphatase non-receptor type 4)
- RAB17 (RAB17, member RAS oncogene family)
- RAD51B (RAD51 paralog B)
- RASEF (RAS and EF-hand domain containing)
- RGS4 (regulator of G protein signaling 4)
- RHEB (Ras homolog, mTORC1 binding)
- RUNX1T1 (RUNX1 partner transcriptional co-repressor 1)
- SEMA6D (semaphorin 6D)
- SERPINA5 (serpin family A member 5)
- SERTM1 (serine rich and transmembrane domain containing 1)
- SGPP1 (sphingosine-1-phosphate phosphatase 1)
- SLC25A21 (solute carrier family 25 member 21)
- SLC49A4 (solute carrier family 49 member 4)
- SLIT2 (slit guidance ligand 2)
- SPHKAP (SPHK1 interactor, AKAP domain containing)
- SREK1 (splicing regulatory glutamic acid and lysine rich protein 1)
- SS18L2 (SS18 like 2)
- TAC1 (tachykinin precursor 1)
- TBX5 (T-box transcription factor 5)
- TERB1 (telomere repeat binding bouquet formation protein 1)
- TGS1 (trimethylguanosine synthase 1)
- TM7SF3 (transmembrane 7 superfamily member 3)
- TMEM225 (transmembrane protein 225)
- TMEM41B (transmembrane protein 41B)
- TMX1 (thioredoxin related transmembrane protein 1)
- TNC (tenascin C)
- TRIL (TLR4 interactor with leucine rich repeats)
- TRIM23 (tripartite motif containing 23)
- TRIP6 (thyroid hormone receptor interactor 6)
- TSC22D4 (TSC22 domain family member 4)
- TSN (translin)
- UBE2W (ubiquitin conjugating enzyme E2 W)
- UMOD (uromodulin)
- VAPA (VAMP associated protein A)
- VDAC3 (voltage dependent anion channel 3)
- WEE1 (WEE1 G2 checkpoint kinase)
- ZBTB18 (zinc finger and BTB domain containing 18)
- ZNF148 (zinc finger protein 148)
- ZNF639 (zinc finger protein 639)
- ZNF703 (zinc finger protein 703)
- ZNF829 (zinc finger protein 829)
- ZZZ3 (zinc finger ZZ-type containing 3)

Predicted targets, score 90 to 100 (88):
RRH PRRG3 EBF1 RABL3 RBM41 SAMSN1 CADM2 ELAVL4 ADGRB3 NFIA ASCC3 SLC25A53 EPN3 DNAI2 SNX25 ATPAF1 GSK3B BDNF KRCC1 NEUROD1 SIAH3 HOXA6 KDM6B HOXA13 MGAT3
HOXB5 TAOK3 RDH10 ZNF687 NDC1 MON1B ERGIC2 IKZF2 TMEM33 INPP5D TSHZ3 COL22A1 GRM8 CA5B PNRC1 NBEAL1 EREG REXO2 LONRF3 FXR1 HOXB2 COL11A1 EIF4A2 AMFR AGGF1
TRIM8 BCAP29 GRM5 PFKFB1 LRRC58 SNX13 NFAT5 RBM12B PLSCR1 KIF14 CHST11 DNAJC24 TRPS1 RAB27B PYURF BRWD3 CHMP5 RFX4 CDH12 LOC100686358 TIGD4 SRFBP1 ZNF280D HOXB6 ST8SIA4
SHH PDE7B LPP PPFIA2 GBE1 MAP3K2 LOC484343 C9H17orf75 PIGY CFAP298 NOVA1 SPAST GOSR1

Transcript models since retired from RefSeq, score 80 or more (336):
XM_003431483, XM_003432483, XM_003432659, XM_003433305, XM_003434511, XM_003435390, XM_003435468, XM_003435469, XM_003435650, XM_003639207, XM_005615249, XM_005615250, XM_005615251, XM_005615252, XM_005615254, XM_005615256, XM_005615385, XM_005615425, XM_005615822, XM_005617100, XM_005617746, XM_005618225, XM_005618655, XM_005618657, XM_005618675,
XM_005619994, XM_005619995, XM_005620213, XM_005620305, XM_005620672, XM_005620767, XM_005620768, XM_005621067, XM_005621852, XM_005621853, XM_005621966, XM_005621968, XM_005621969, XM_005621970, XM_005621971, XM_005621972, XM_005623066, XM_005623067, XM_005623202, XM_005623332, XM_005623333, XM_005623334, XM_005623335, XM_005623352, XM_005623773,
XM_005624202, XM_005625869, XM_005625949, XM_005626251, XM_005626419, XM_005626420, XM_005626422, XM_005626423, XM_005626424, XM_005626425, XM_005626426, XM_005626524, XM_005626938, XM_005627034, XM_005627035, XM_005627037, XM_005627039, XM_005627095, XM_005627680, XM_005627681, XM_005628168, XM_005628257, XM_005628336, XM_005628533, XM_005628534,
XM_005628575, XM_005628746, XM_005628793, XM_005629151, XM_005629153, XM_005629180, XM_005629356, XM_005629357, XM_005629360, XM_005629423, XM_005629432, XM_005630949, XM_005630992, XM_005630993, XM_005631391, XM_005631392, XM_005631906, XM_005631991, XM_005633263, XM_005633264, XM_005633265, XM_005633266, XM_005633300, XM_005633353, XM_005633368,
XM_005633380, XM_005633525, XM_005633526, XM_005633528, XM_005633529, XM_005633733, XM_005633935, XM_005634068, XM_005634070, XM_005634966, XM_005634967, XM_005635367, XM_005635453, XM_005635454, XM_005635455, XM_005635613, XM_005635615, XM_005635616, XM_005635617, XM_005636270, XM_005637005, XM_005637041, XM_005637407, XM_005637465, XM_005637855,
XM_005638175, XM_005638382, XM_005638474, XM_005638767, XM_005638805, XM_005638806, XM_005638807, XM_005639270, XM_005639538, XM_005639587, XM_005639818, XM_005639819, XM_005639820, XM_005639821, XM_005640185, XM_005640381, XM_005640615, XM_005640714, XM_005640935, XM_005641004, XM_005641005, XM_005641006, XM_005641007, XM_005641008, XM_005641023,
XM_005641261, XM_005641262, XM_005641264, XM_005641603, XM_005641706, XM_005641707, XM_005641708, XM_014106425, XM_014106426, XM_014106497, XM_014106525, XM_014106813, XM_014106814, XM_014106823, XM_014106866, XM_014106957, XM_014108045, XM_014108050, XM_014108090, XM_014108419, XM_014108786, XM_014108790, XM_014108794, XM_014109123, XM_014109124,
XM_014109174, XM_014109245, XM_014109369, XM_014109370, XM_014109378, XM_014109459, XM_014109703, XM_014109727, XM_014109854, XM_014110369, XM_014110433, XM_014110568, XM_014110667, XM_014110668, XM_014110882, XM_014110904, XM_014110929, XM_014111042, XM_014111087, XM_014111089, XM_014111090, XM_014111091, XM_014111451, XM_014111485, XM_014111499,
XM_014111515, XM_014111552, XM_014111553, XM_014111554, XM_014111555, XM_014111556, XM_014111557, XM_014111570, XM_014111571, XM_014111572, XM_014111593, XM_014111678, XM_014111679, XM_014111680, XM_014111710, XM_014111775, XM_014111812, XM_014111813, XM_014111870, XM_014112029, XM_014112294, XM_014113156, XM_014113157, XM_014113158, XM_014113541,
XM_014113542, XM_014113623, XM_014113627, XM_014113723, XM_014113724, XM_014113731, XM_014113732, XM_014113733, XM_014113734, XM_014113735, XM_014113736, XM_014113758, XM_014113983, XM_014114036, XM_014114037, XM_014114800, XM_014114854, XM_014114855, XM_014114856, XM_014114857, XM_014115237, XM_014115238, XM_014115239, XM_014115243, XM_014115244,
XM_014115484, XM_014115532, XM_014115533, XM_014115660, XM_014115661, XM_014115682, XM_014115851, XM_014115854, XM_014115882, XM_014116623, XM_014117005, XM_014117006, XM_014117349, XM_014117471, XM_014117664, XM_014117665, XM_014117715, XM_014117767, XM_014117768, XM_014118020, XM_014118021, XM_014118027, XM_014118028, XM_014118125, XM_014118183,
XM_014118184, XM_014118210, XM_014118253, XM_014118263, XM_014118591, XM_014118592, XM_014118794, XM_014118795, XM_014118796, XM_014118854, XM_014118865, XM_014119107, XM_014119177, XM_014119555, XM_014119693, XM_014119694, XM_014119696, XM_014119990, XM_014120511, XM_014120778, XM_014120800, XM_014121426, XM_014121521, XM_014121701, XM_014121702,
XM_014122412, XM_014122621, XM_014122642, XM_014122643, XM_014122746, XM_014122747, XM_014122788, XM_532236, XM_535503, XM_535809, XM_536371, XM_537432, XM_539059, XM_539070, XM_539072, XM_540396, XM_541002, XM_542667, XM_545140, XM_545633, XM_546261, XM_546965, XM_547300, XM_547497, XM_548883,
XM_549173, XM_549199, XM_843591, XM_845071, XM_845525, XM_846410, XM_848148, XM_848259, XM_856844, XM_858670, XM_858757

microRNA: cfa-miR-126
